Gene list: hsa-miR-3144-5p
Species: Homo sapiens
Database: Harmonizome dataset TargetScan Predicted Nonconserved microRNA Targets
Link: http://www.targetscan.org/cgi-bin/targetscan/vert_70/targetscan.cgi?mirg=hsa-miR-3144-5p
Set type: microRNA
Association: target gene-microRNA associations predicted using nonconserved miRNA seed sequences
Measurement: association by computational motif search

Genes (431):
AMACR, KIR2DL5A, PHKA1, KIR2DL4, DHRS9, KIR2DL1, SHKBP1, CHRFAM7A, GPR15LG, EXOSC2, ADI1, ATP11B, SCN3A, AMER2, NRGN, TRIM31, A1CF, MSX1, KIR2DL5B, KIR2DL2, RAB40C, DIPK1A, TTC3, ZC3HAV1, MALL,
YKT6, UQCC3, KAZALD1, DDN, WDR38, HDGF, KIR2DS4, CXCR3, TMEM236, CERKL, CRACR2A, TMEM201, KIR2DS5, FNDC5, KIR3DL3, FKRP, ZNF780A, KIR3DL1, SPNS3, ESCO2, KIR2DS2, CAPN5, MOBP, ASB13, HECTD3,
TGFBR1, TMEM167B, MARK4, TP53INP2, KIR3DS1, KIR2DL3, EMILIN3, DAPP1, DBF4B, ZNF692, SLC17A8, TMC8, H2BC21, KRT79, B3GNT7, KRT39, SLC37A2, LAYN, NUDT18, PIGN, CDK19, SLC22A12, CCNQP1, CCDC149, IGF2BP1,
ECEL1, MSTO1, SESN1, HEPN1, MADCAM1, DES, ARSD, BGLAP, INHBC, PLPP2, PMF1-BGLAP, RAB11FIP5, PROK1, AIF1, RNF185, DELE1, CHKB, POLR3A, HPS4, KBTBD12, GFER, SYNGR1, NTRK2, TNIP2, OSM,
MKI67, AMIGO3, BLOC1S2, NR0B2, APOLD1, KIRREL3, RORC, GAB4, MRPL22, STIMATE, FRMPD4, GRK1, NPAS3, TJAP1, CAMK2G, DIO3, GP9, PYCR1, DAND5, NPC1L1, BCAS1, SUPT5H, APOL1, TSHR, AKNA,
ARAF, CIAO3, GPR62, PPP1R12C, NCOR1, MAPK4, OVOL1, TMEM252, PTOV1, SYT7, AGK, TBC1D5, MEIS3, TTLL11, TOM1, DZIP1L, CLRN1, RHOBTB2, FANCG, CDK2AP2, GPC1, CABP7, POLR2J2, UROC1, PNLDC1,
PDXK, ENSA, SMIM5, TRIM41, DRICH1, GRIP2, DHRSX, TRABD2B, INSM1, ASPRV1, UBAC2, NXN, TKFC, PELI3, PACS1, KDM2A, EVA1B, L1CAM, RABL6, LRRC8A, CISD3, CATSPER1, CERS5, AMOTL1, MED13L,
TBC1D13, DDX42, REEP2, GRB10, SLC6A9, SIK3, CC2D1A, TMEM94, POC1A, LINC03040, SLCO3A1, CHID1, ATRX, DTL, CARD14, RNF114, IQSEC3, KAT2A, IMPA1, PPP1R10, IQCE, TMEM151A, TGM2, GABBR1, KCNJ12,
LDLRAD4, TRNP1, MMP17, XRCC3, CDCP1, TNS3, ACSF3, STOX1, SH3GL1, RAB11B, STOML1, TRPC7, RFX2, CITED4, KCNK3, C1orf159, MAPK8IP2, DNAH11, PRELP, RANGAP1, SCN2B, ASMTL, DMRTA2, ANO2, LMO3,
GAK, APCDD1L, TSPOAP1, EHD3, NABP1, MARCHF8, LRRC32, CCDC85C, TMEM139, SYS1, TSSK1B, FAM107A, CSF3, SRPRA, MAGI1, PTPRF, LY6E, PNMA8A, TLX1, SLC6A8, ZNF282, TNNC2, ABCG4, ARFGAP2, PCARE,
HHLA1, PLXNC1, CELSR1, CHRNA7, GNG2, INF2, ADGRD1, HSPB7, SCLY, KCNJ11, TNFSF4, PHF8, PIN1, ANKRD36B, PPIE, CATSPERZ, KRT27, KLHL29, MED9, HPCAL1, MAFK, ABCA13, CACNG2, ZNF10, AMOT,
BCDIN3D, MRTO4, PPHLN1, MED22, RRH, VSIG10L, SOX13, FOXP4, RGS19, OTUD6B, DIP2C, DCTD, ITK, AMBN, ENTREP2, STC1, ICOS, LARP1, NKX3-1, CDR2L, ARHGAP23, AAGAB, PCDHGA3, PCDHGB6, PCDHGA7,
PCDHGB1, PCDHGA5, PCDHGA2, PCDHGA4, KHDRBS1, PCDHGB5, PCDHGB4, PCDHGB2, GAB2, PCDHGA10, RBFA, TOLLIP, PCDHGA1, PCDHGA6, PCDHGA8, REXO1, PCDHGB7, KLHL30, PCDHGA11, SLC35E1, HELZ2, RNASE9, AGAP2, NPR2, TRARG1,
PGAP3, PCDHGA12, ELAPOR2, TLN2, SRCIN1, RAX2, GPR107, PCDHGA9, PCDHGC5, PCDHGB3, KLHL24, PCDHGC4, PCDHGC3, SHANK3, VAMP2, IRGQ, GUCY1A2, LOC100130357, DGKZ, EFTUD2, IFT70A, PKP2, GRIN2A, TPGS1, SHB,
MIDN, TXNL4B, POP4, CELF4, DCTN1, LIMK1, CDCP2, MKNK2, TPBGL, NCOR2, CUX1, ARHGAP39, WDR91, ALOXE3, ZFR2, MCRIP1, STYK1, NECTIN1, ARL8A, SYNPO, GDPD4, ITGB8, CADM3, PRDM16, FAM53C,
RAB8A, F13A1, ATG9B, SLC25A42, HCCS, SS18L2, AIFM3, EFR3B, VENTX, SIRT3, CNDP1, LCOR, MISP, CORO2B, CHD5, DISC1, HSPB8, B4GALT1, JMJD4, NKX2-3, SMOC2, SLC7A3, H2AZ2, SNAPC3, NAXD,
U2AF2, VAV1, NSD2, ACER2, PDK3, TADA3, HAPLN4, RANBP3, DDI1, CNKSR2, ARHGEF25, TPGS2, DUSP3, LINC02860, MRPL30, NRBP2, PLEK, MC1R, TTBK2, APOL4, SAR1A, VPS37C, PLEKHF2, DUSP19, GJB4,
LARS2, LZTS2, ST7L, LRCH2, STAU1, ELP3
